Organism: Homo sapiens
Source: KEA3, Cheng.KSIN library
Content: kinase-substrate interactions compiled by Cheng and colleagues

Substrates (73):
- ALK (ALK receptor tyrosine kinase)
- ANAPC1 (anaphase promoting complex subunit 1)
- ANAPC4 (anaphase promoting complex subunit 4)
- ANAPC7 (anaphase promoting complex subunit 7)
- ATXN10 (ataxin 10)
- BCL2L1 (BCL2 like 1)
- BIRC5 (baculoviral IAP repeat containing 5)
- BMX (BMX non-receptor tyrosine kinase)
- BORA (BORA aurora kinase A activator)
- BRCA2 (BRCA2 DNA repair associated)
- BUB1B (BUB1 mitotic checkpoint serine/threonine kinase B)
- CCNB1 (cyclin B1)
- CDC16 (cell division cycle 16)
- CDC23 (cell division cycle 23)
- CDC25C (cell division cycle 25C)
- CDC27 (cell division cycle 27)
- CDC6 (cell division cycle 6)
- CENPU (centromere protein U)
- CEP55 (centrosomal protein 55)
- CHEK2 (checkpoint kinase 2)
- CLIP1 (CAP-Gly domain containing linker protein 1)
- CLSPN (claspin)
- CTNNB1 (catenin beta 1)
- DCTN1 (dynactin subunit 1)
- DVL2 (dishevelled segment polarity protein 2)
- ERCC6L (ERCC excision repair 6 like DNA helicase)
- ESPL1 (extra spindle pole bodies like 1, separase)
- FADD (Fas associated via death domain)
- FBXO5 (F-box protein 5)
- GTSE1 (G2 and S-phase expressed 1)
- HSF1 (heat shock transcription factor 1)
- IKBKB (inhibitor of nuclear factor kappa B kinase subunit beta)
- IRS1 (insulin receptor substrate 1)
- KAT7 (lysine acetyltransferase 7)
- KIZ (kizuna centrosomal protein)
- MAD1L1 (mitotic arrest deficient 1 like 1)
- MAP9 (microtubule associated protein 9)
- MAPK8 (mitogen-activated protein kinase 8)
- MDM2 (MDM2 proto-oncogene)
- MLX (MAX dimerization protein MLX)
- MOK (MOK protein kinase)
- NEDD1 (NEDD1 gamma-tubulin ring complex targeting factor)
- NINL (ninein like)
- NPM1 (nucleophosmin 1)
- NUDC (nuclear distribution C, dynein complex regulator)
- OPTN (optineurin)
- PCNT (pericentrin)
- PDS5A (PDS5 cohesin associated factor A)
- PIN1 (peptidylprolyl cis/trans isomerase, NIMA-interacting 1)
- PINX1 (PIN2 (TERF1) interacting telomerase inhibitor 1)
- PKMYT1 (protein kinase, membrane associated tyrosine/threonine 1)
- PLEKHG6 (pleckstrin homology and RhoGEF domain containing G6)
- PRC1 (protein regulator of cytokinesis 1)
- RACGAP1 (Rac GTPase activating protein 1)
- RAD51 (RAD51 recombinase)
- RAN (RAN, member RAS oncogene family)
- RPS6KA2 (ribosomal protein S6 kinase A2)
- SNCA (synuclein alpha)
- SNCB (synuclein beta)
- SUGT1 (SGT1 assembly cochaperone of MIS12 kinetochore complex)
- TERF1 (telomeric repeat binding factor 1)
- TEX14 (testis expressed 14, intercellular bridge forming factor)
- TOP2A (DNA topoisomerase II alpha)
- TOPORS (TOP1 binding arginine/serine rich protein, E3 ubiquitin ligase)
- TP73 (tumor protein p73)
- TPT1 (tumor protein, translationally-controlled 1)
- TRIOBP (TRIO and F-actin binding protein)
- UHMK1 (U2AF homology motif kinase 1)
- VIM (vimentin)
- WEE1 (WEE1 G2 checkpoint kinase)
- YY1 (YY1 transcription factor)
- ZHX1 (zinc fingers and homeoboxes 1)
- ZNF223 (zinc finger protein 223)

Kinase: PLK1 (polo like kinase 1)
